Organism: Homo sapiens
Source: miEAA, miRTarBase mature

microRNAs (2):
- hsa-miR-124-3p
- hsa-miR-26b-5p

microRNA set: TFB2M
